# PMC3607541 F6

Organism: Homo sapiens
Source: Enrichr library PFOCR Pathways 2023
Set type: genes read from a pathway figure of a published paper
Resource: https://pfocr.wikipathways.org/

Genes (10):
CXCR2, IRF7, MYD88, CCL12, CXCL5, CCR2, TLR7, IRAK4, CCL7, CCL2

Study: PMC3607541
